Organism: Homo sapiens
Source: miEAA, GO Annotations indirect mature

microRNAs (38):
- hsa-miR-1303
- hsa-miR-4537
- hsa-miR-193b-5p
- hsa-miR-588
- hsa-miR-596
- hsa-miR-4701-5p
- hsa-miR-6769a-5p
- hsa-miR-3663-5p
- hsa-miR-4781-3p
- hsa-miR-1302
- hsa-miR-4435
- hsa-miR-541-3p
- hsa-miR-6131
- hsa-miR-4755-3p
- hsa-miR-6769b-5p
- hsa-miR-3622b-3p
- hsa-miR-20a-3p
- hsa-miR-654-5p
- hsa-miR-1228-3p
- hsa-miR-3622a-3p
- hsa-miR-4732-3p
- hsa-miR-6849-3p
- hsa-miR-3187-3p
- hsa-miR-6832-5p
- hsa-miR-4648
- hsa-miR-4635
- hsa-miR-197-3p
- hsa-miR-483-5p
- hsa-miR-329-3p
- hsa-miR-362-3p
- hsa-miR-8485
- hsa-miR-6889-3p
- hsa-miR-92a-2-5p
- hsa-miR-4716-5p
- hsa-miR-411-5p
- hsa-miR-548s
- hsa-miR-4298
- hsa-miR-4766-5p

microRNA set: inositol oxygenase activity (GO:0050113)
